SDK1 (Homo sapiens): relations recorded in curated interaction databases

SDK1 interacts with AFDN (BioGRID) [PMID 34079125]; ARL1 (BioGRID) [PMID 35844135]; GJA1 (BioGRID) [PMID 34079125]; KCNE3 (BioGRID) [PMID 33961781]; KCNK3 (IntAct) [PMID 36012204]; KRAS (BioGRID) [PMID 34079125]; LGALS1 (BioGRID) [PMID 33961781]; LGALS3 (IntAct/BioGRID) [PMID 26186194, 28514442, 33961781]; LGALS7 (BioGRID) [PMID 33961781]; LGALS7B (BioGRID) [PMID 33961781]; LGALS8 (IntAct/BioGRID) [PMID 26186194, 28514442, 33961781]; LNX1 (BioGRID) [PMID 22889411]; MKRN2 (BioGRID) [PMID 32460013]; MTDH (BioGRID) [PMID 22199357]; MYC (IntAct/BioGRID) [PMID 21150319]; PRPF40A (BIND/IntAct/BioGRID) [PMID 15231748]; RHOA (BioGRID) [PMID 31871319]; RHOB (BioGRID) [PMID 34079125]; RYK (BioGRID) [PMID 33961781]; TMX1 (BioGRID) [PMID 33961781]; UBC (BioGRID) [PMID 23314748]; VIRMA (BioGRID) [PMID 29507755].